GO term: rRNA (pseudouridine) methyltransferase activity
Species: Canis lupus familiaris
Database: Gene Ontology annotations
Description: Catalysis of the transfer of a methyl group from S-adenosyl-L-methionine to a pseudouridine residue in an rRNA molecule.
Identifier: GO:0070037
Parent terms: is a rRNA methyltransferase activity
Aspect: molecular function
Evidence codes: IBA biological aspect of ancestor; IEA electronic annotation

Genes annotated directly (1):
- EMG1 (EMG1 N1-specific pseudouridine methyltransferase): enables, IEA; IBA
